# toll-like receptor 4 signaling pathway

Organism: Caenorhabditis elegans
Source: Gene Ontology annotations
Aspect: biological process
Evidence codes: IBA biological aspect of ancestor

The series of molecular signals initiated by a ligand binding to toll-like receptor 4.

Genes annotated directly (1):
- Y17G9B.5 (Evolutionarily conserved signaling intermediate in Toll pathway, mitochondrial): involved in, IBA

Identifier: GO:0034142
Synonyms: TLR4 signaling pathway; toll-like receptor 4 signalling pathway
Parent terms: is a cell surface toll-like receptor signaling pathway
